BRIP1 (Homo sapiens): relations recorded in MSigDB transcription factor motif sets

BRIP1 has its expression controlled by FOXA1; FOXD3; FOXF2; FOXI1; FOXJ1; FOXJ2; FOXO4; FOXQ1; SP1.